Organism: Rattus norvegicus
Source: Rat Genome Database disease ontology annotations
Evidence codes: ISO sequence orthology

Genes annotated directly (5):
- Baz1a (bromodomain adjacent to zinc finger domain, 1A): ISO from ClinVar
- Fancb (FA complementation group B): ISO from ClinVar PMID:24033266
- Pten (phosphatase and tensin homolog): ISO from ClinVar PMID:11071384; ISO from CTD PMID:11748304
- Sall1 (spalt-like transcription factor 1): ISO from ClinVar PMID:24429398
- Zic3 (Zic family zinc finger 3): ISO from CTD; ISO from OMIM; ISO from ClinVar PMID:14681828

Disease: X-linked VACTERL association
A VACTERL association that has material basis in mutation in the ZIC3 gene on chromosome Xq26.3 or the FANCB gene on chromosome Xp22.2.
Identifier: DOID:0111766
Synonyms: VACTERL/VATER Association with Hydrocephalus; VACTERL association with hydrocephaly; VACTERL association with hydrocephaly, X-linked; VACTERL ASSOCIATION, X-LINKED, WITH OR WITHOUT HYDROCEPHALUS; VACTERL-H; VACTERL-H, X-Linked
Parent terms: is a X-linked recessive disease; is a hydrocephalus; is a VACTERL association; is a Macrocephaly
